Relations of Saccharomyces cerevisiae SDH1 in curated interaction databases, through Pathway Commons

SDH1 interacts with ACO1 (IntAct) [PMID 22034500]; ADH2 (IntAct) [PMID 22034500]; ADH3 (IntAct) [PMID 22034500]; BAT1 (IntAct) [PMID 22034500]; BAT2 (IntAct) [PMID 22034500]; CCR4 (BioGRID) [PMID 29158339]; ENO1 (IntAct) [PMID 22034500]; HEM1 (IntAct) [PMID 22034500]; IDH1 (IntAct) [PMID 22034500]; IDH2 (IntAct) [PMID 22034500]; LEU1 (IntAct) [PMID 22034500]; MDH1 (IntAct) [PMID 22034500]; MRM1 (IntAct) [PMID 22034500]; MRP1 (IntAct) [PMID 22034500]; MRPL15 (IntAct) [PMID 22034500]; MRPL17 (IntAct) [PMID 22034500]; MRPL23 (IntAct) [PMID 22034500]; MRPL28 (IntAct) [PMID 22034500]; MRPL3 (IntAct) [PMID 22034500]; MRPL35 (IntAct) [PMID 22034500]; MRPL49 (IntAct) [PMID 22034500]; MRPL51 (IntAct) [PMID 22034500]; MRPS35 (IntAct) [PMID 22034500]; MRPS9 (IntAct) [PMID 22034500]; NAB2 (BioGRID) [PMID 19840948].
SDH1 interacts with PGK1 (IntAct) [PMID 22034500]; RPL13A (IntAct) [PMID 22034500]; RPL32 (IntAct) [PMID 22034500]; RPS5 (IntAct) [PMID 22034500]; SDH2 (IntAct/BioGRID) [PMID 8120006, 16429126, 23043141]; SSA2 (IntAct) [PMID 22034500]; TIF1 (IntAct) [PMID 22034500]; TPI1 (IntAct) [PMID 22034500].
SDH1 is affected by FAD (IntAct) [PMID 11803020, 14681455]; Fe2S2 iron-sulfur cluster (IntAct) [PMID 11803020, 14681455]; heme (IntAct) [PMID 11803020, 14681455]; tetra-mu3-sulfido-tetrairon (IntAct) [PMID 11803020, 14681455]; tri-mu-sulfido-mu3-sulfido-triiron (IntAct) [PMID 11803020, 14681455].
SDH1 is in a complex with SDH2 (IntAct) [PMID 11803020, 14681455].